Canis aureus: curated Gene Ontology annotations
Source: UniProt-GOA
Evidence codes: ISS sequence or structural similarity

mitochondrial inner membrane (cellular component, GO:0005743)
- MT-CYB (Cytochrome b): located in, ISS
- MT-CO2 (Cytochrome c oxidase subunit 2): located in, ISS

respiratory chain complex IV (cellular component, GO:0045277)
- MT-CO2: part of, ISS

cytochrome-c oxidase activity (molecular function, GO:0004129)
- MT-CO2: enables, ISS; contributes to, ISS
